Organism: Homo sapiens
Source: Harmonizome dataset HuBMAP ASCT+B Augmented with RNA-seq Coexpression
Set type: cell type
Association: gene-cell type associations from curated genetic association studies
Measurement: association by various assays and literature curation

Genes (25):
- C1QA (complement C1q A chain)
- CD163 (CD163 molecule)
- CD4 (CD4 molecule)
- CD68 (CD68 molecule)
- CLEC10A (C-type lectin domain containing 10A)
- CSF1R (colony stimulating factor 1 receptor)
- CYBB (cytochrome b-245 beta chain)
- FCER1G (Fc epsilon receptor Ig)
- FCGR3A (Fc gamma receptor IIIa)
- FGL2 (fibrinogen like 2)
- HK3 (hexokinase 3)
- ITGAM (integrin subunit alpha M)
- LILRB2 (leukocyte immunoglobulin like receptor B2)
- MPEG1 (macrophage expressed 1)
- MRC1 (mannose receptor C-type 1)
- MS4A4A (membrane spanning 4-domains A4A)
- MS4A6A (membrane spanning 4-domains A6A)
- MS4A7 (membrane spanning 4-domains A7)
- RNASE6 (ribonuclease A family member 6)
- SIGLEC1 (sialic acid binding Ig like lectin 1)
- SIGLEC7 (sialic acid binding Ig like lectin 7)
- SIGLEC9 (sialic acid binding Ig like lectin 9)
- TLR8 (toll like receptor 8)
- TYROBP (transmembrane immune signaling adaptor TYROBP)
- VSIG4 (V-set and immunoglobulin domain containing 4)

Set: Large intestine_CT1_macrophage
